PSMG1
Homo sapiens, Enrichr library huMAP

Set type: proteins that physically interact with the named protein or belong to its complex
Resource: http://proteincomplexes.org/

Genes (22):
- FBXO7 (F-box protein 7)
- POMP (proteasome maturation protein)
- PSMA1 (proteasome 20S subunit alpha 1)
- PSMA2 (proteasome 20S subunit alpha 2)
- PSMA3 (proteasome 20S subunit alpha 3)
- PSMA4 (proteasome 20S subunit alpha 4)
- PSMA5 (proteasome 20S subunit alpha 5)
- PSMA6 (proteasome 20S subunit alpha 6)
- PSMA7 (proteasome 20S subunit alpha 7)
- PSMB1 (proteasome 20S subunit beta 1)
- PSMB2 (proteasome 20S subunit beta 2)
- PSMB3 (proteasome 20S subunit beta 3)
- PSMB4 (proteasome 20S subunit beta 4)
- PSMB5 (proteasome 20S subunit beta 5)
- PSMB6 (proteasome 20S subunit beta 6)
- PSMB7 (proteasome 20S subunit beta 7)
- PSMB9 (proteasome 20S subunit beta 9)
- PSME1 (proteasome activator subunit 1)
- PSME2 (proteasome activator subunit 2)
- PSME4 (proteasome activator subunit 4)
- PSMG2 (proteasome assembly chaperone 2)
- PSMG3 (proteasome assembly chaperone 3)
